# N-acetyl-gamma-glutamyl-phosphate reductase (NADP+) activity

Organism: Saccharomyces cerevisiae S288C
Source: Gene Ontology annotations
Aspect: molecular function
Evidence codes: IBA biological aspect of ancestor; IDA direct assay; IEA electronic annotation; RCA reviewed computational analysis

Catalysis of the reaction: N-acetyl-L-glutamate 5-semialdehyde + NADP+ + phosphate = N-acetyl-5-glutamyl phosphate + NADPH + H+.

Genes annotated directly (1):
- ARG56 (bifunctional acetylglutamate kinase/N-acetyl-gamma-glutamyl-phosphate reductase): enables, IDA PMID:1851947; IEA; IBA; RCA (part of L-arginine biosynthetic process; occurs in cytosol; has input hydron; has input NADPH(4-); has input N-acetyl-L-gamma-glutamyl phosphate(3-))

Identifier: GO:0003942
Parent terms: is a oxidoreductase activity, acting on the aldehyde or oxo group of donors, NAD or NADP as acceptor
